GO term: negative regulation of very-low-density lipoprotein particle remodeling
Species: Bos taurus
Database: Gene Ontology annotations
Description: Any process that decreases the rate, frequency or extent of very-low-density lipoprotein particle remodeling. Very-low-density lipoprotein particle remodeling is the acquisition, loss or modification of a protein or lipid within a very-low-density lipoprotein particle, including the hydrolysis of triglyceride by hepatic lipase or lipoprotein lipase and the subsequent loss of free fatty acid.
Identifier: GO:0010903
Synonyms: negative regulation of very-low-density lipoprotein particle remodelling; negative regulation of VLDL remodeling; negative regulation of VLDL remodelling
Parent terms: is a regulation of very-low-density lipoprotein particle remodeling; is a negative regulation of cellular component organization; is a negative regulation of multicellular organismal process
Regulates: negatively regulates very-low-density lipoprotein particle remodeling
Aspect: biological process
Evidence codes: IEA electronic annotation

Genes annotated directly: involved in, IEA (4):
ANGPTL3, ANGPTL4, APOA1, APOA2
